Organism: Homo sapiens
Source: miEAA, miRPathDB GO Biological process mature

microRNAs (1):
- hsa-miR-125a-5p

microRNA set: positive regulation of syncytium formation by plasma membrane fusion
